GO term: positive regulation of cell projection organization
Species: Drosophila melanogaster
Database: Gene Ontology annotations
Description: Any process that activates or increases the frequency, rate or extent of the process involved in the formation, arrangement of constituent parts, or disassembly of cell projections.
Identifier: GO:0031346
Synonyms: positive regulation of cell projection organisation; up regulation of cell projection organization; up-regulation of cell projection organization; upregulation of cell projection organization
Parent terms: is a regulation of cell projection organization; is a positive regulation of cellular component organization
Regulates: positively regulates cell projection organization
Child terms with annotated genes: positive regulation of neuron projection development (27); positive regulation of axonogenesis (17); positive regulation of dendrite morphogenesis (11); positive regulation of plasma membrane bounded cell projection assembly (31); positive regulation of neuron projection arborization (1); positive regulation of lamellipodium organization (10)
Aspect: biological process
Evidence codes: IDA direct assay; IMP mutant phenotype

Genes annotated directly (1):
- ena (enabled): involved in, IDA PMID:21045209; IMP PMID:21045209

Further genes annotated to more specific terms (70):
Abi, Abl, Akt, AMPKalpha, aPKC, Archease, Arp3, Arpc1, atl, C3G, Cdc42, CG15456, CG7218, chic, cpa, Cyfip, DAAM, dar1, DCTN1-p150, dsh, Flo2, futsch, fz, G9a, GM130,
Gorab, hep, Hr51, HSPC300, Imp, kat-60L1, kon, kra, kug, Lar, Lis-1, lva, mas, Mipp1, mmy, mTor, Naus, nudC, nudE, par-6, pico, pk, PlexB, PsGEF, psidin,
Rab1, Rab35, Rac1, raptor, Rheb, ringer, Rop, S6k, Sar1, SCAR, Sec23, Seipin, shot, sif, spas, spict, stan, TBPH, Vang, Wnt5
